# Increased Cell Proliferation MP:0000351

Organism: Mus musculus
Source: Enrichr library MGI Mammalian Phenotype Level 4 2024
Set type: genes associated with a phenotype
Resource: http://www.informatics.jax.org/

Genes (63):
A4gnt Abcb5 Abi3bp Agr2 Ambra1 Apaf1 Apc Asxl1 Barx1 Camk2a Cdc25a Cdkn1a Col1a1 Cyld Dapl1 Dstn Ednrb Eef1e1 Ehd4 En1 Ets1 Galnt1 Gcm1 Gipc1 Il6st
Jdp2 Jund Kdm6b Kras Krt16 Krt7 Ltf Lztr1 Mapt Mdm2 Mks1 Pip Mtus1 Muc2 Nkx3-1 Ntn4 Pdgfra Phf14 Pkd1 Pten Ptpn11 Ptprf Rb1 Rbl1 Ret
Rnf149 Rreb1 Serpine2 Sh2b3 Slc26a3 Sptan1 Tcf3 THUMPD3-AS1 Tnf Tob1 Trp53 Vgll4 Vps25
